GO term: response to platelet-derived growth factor
Species: Sus scrofa
Database: Gene Ontology annotations
Description: Any process that results in a change in state or activity of a cell or an organism (in terms of movement, secretion, enzyme production, gene expression, etc.) as a result of a platelet-derived growth factor stimulus.
Identifier: GO:0036119
Synonyms: response to PDGF stimulus; response to platelet-derived growth factor stimulus
Parent terms: is a response to growth factor
Child terms with annotated genes: cellular response to platelet-derived growth factor stimulus (11)
Aspect: biological process
Evidence codes: IEA electronic annotation

Genes annotated directly (1):
- FER (FER tyrosine kinase): involved in, IEA

Further genes annotated to more specific terms (11):
PDGFRB GJA5 IQGAP1 PDGFB MARS1 TLR4 HAS2 HYAL1 PDGFRL GJA1 SYAP1
